Congenital myasthenic syndrome
Homo sapiens, Enrichr library Jensen DISEASES

Set type: genes associated with a disease
Resource: http://diseases.jensenlab.org/

Genes (20):
AGRN ALG14 ALG2 CHAT CHRNA1 CHRNB1 CHRND CHRNE COL13A1 COLQ DOK7 DPAGT1 GFPT1 LRP4 MUSK PLEC RAPSN SCN4A SNAP25 SYT2
